Hypopigmentation Disorder
Homo sapiens, Harmonizome dataset DisGeNET Gene-Disease Associations

Link: https://www.disgenet.org/browser/0/1/0/C0162835
Set type: disease
Association: gene-disease associations curated from genetic association studies
Measurement: genetic association by data aggregation from genome-wide association and other genetic association studies

Genes (121):
RPE, IL22, SMO, FIG4, TCOF1, LYST, PMEL, AP3B1, KRT14, S100B, MTOR, VAC14, BLOC1S6, TSC2, KITLG, TAC1, IFNG, MLPH, NRAS, SLC45A2, RNASE2, CXCL11, HSPA1B, MC1R, SNAI2,
UBE3A, BACE1, IGF1, CAT, DKK1, RTL1, FCER1G, MATN1, GCH1, CKAP4, CABIN1, GLI3, TNFSF14, RANBP2, HPS1, ALB, TRPC1, UVRAG, UROS, BACE2, RPE65, GABRB3, WDR73, RAB38, CBS,
HLA-DRB1, ARAF, POLH, XPC, DCPS, PIKFYVE, LTBR, CSF2, HSPA4, GPR143, MLANA, OXA1L, FTL, TP63, RHOA, POMC, EPG5, KRAS, POFUT1, SEPTIN4, PRSS1, IL17A, HPS3, HSPA1A, SLC17A5,
DCT, HDAC5, NIF3L1, HTR1A, MITF, PLXNA2, FGL1, BTNL2, HLA-DQA1, MYO5A, TNF, HRAS, TYR, RAB27B, KRT5, HPS5, PCSK1, SLC24A5, SLC35A2, RAB27A, TYRP1, CD274, SASH1, PAH, ABCA4,
NFKB1, FOXO3, ATP7A, KIT, UROD, APOE, LAMC2, FSCN1, CTNS, UNC13D, IL2RA, LAMTOR2, CLCN7, TP53, ZEB2, CITED1, APOD, SOX10, OCA2, ISG20, PRF1
